# HOXA6 (homeobox A6)

Organism: Homo sapiens
Source: ChEA3 tissue library, muscle
Content: genes co-expressed with the factor in samples of this tissue

Co-expressed genes (300):
POLDIP2 CAPN3 PPP1R2 ACR RP11-505K9.4 RP11-204M4.2 OR8T1P ACOT6 TDH HCG27 BP-2171C21.2 AP002884.2 MT1X RP11-213G2.1 NFATC3 SPDYE18 GPR146 RP11-343C2.9 RP11-236F9.2 LINC00674 SPTLC1P1 AC131097.4 MUC22 RNF2P1 PRSS51
TSSK1A UOX RP11-73B2.6 SIGLEC22P FAM187B2P HSFY2 SIGLEC6 RNASE7 RP11-15B24.3 GS1-600G8.4 REG3A RP5-937E21.8 AC004381.8 IGHE OR5BK1P SFTA2 GLUD1P6 RNASE2 RP11-343C2.7 CEACAM20 CYP4A26P ANKRD62P1 RP11-1221G12.2 RP11-1223D19.2 CYP4F25P
CTD-2285G11.1 TMEM247 RP11-433C9.3 LMAN1L XXBAC-BPG181B23.6 AC025263.3 ENPP7P4 RP11-96L14.7 PTCHD3P1 PPP1R2P1 CPLX3 SPAAR PFN1P3 GIMD1 MS4A15 C11orf97 PINK1 KRT18P12 SMIM2 RP11-131M6.1 PDZK1P1 GJB4 RP11-84A14.6 PIK3R6 RP11-262H14.11
ANTXRLP1 XX-FW81066F1.2 C3orf85 PSPC1P1 RP11-50E11.2 CYP4F2 MISFA MRPL35P3 SAA2-SAA4 RP3-465N24.5 RP11-586K12.13 RP11-322N21.2 FAM25A RP11-322E11.6 TIRAP FAM25BP PAIP2 CTC-479C5.6 SRD5A2 ENPP7P3 RP11-574E24.3 RP11-402G3.5 PGBD4P3 RP11-702H23.2 NCBP2L
RP11-795F19.5 CLEC20A VPS11 RP11-746M1.8 RNF186 AC144568.4 HLA-DRB6 GCSHP3 RP11-23J9.7 RP11-382B18.5 OR5H5P DEFB109B KCNE2 C20orf204 GPR79P ABHD16A OR5BT1P RP11-403I13.4 TCL1B RNY4P13 KIZ RP11-508N22.9 RP4-614O4.11 YTHDF3 AC003958.1
KRT41P MANEAL RP11-486O13.5 DEFB131A RP11-369J21.13 OR7E101P WHR1B RP11-885B4.2 ATXN3L XXBAC-BPG32J3.20 PARP4P3 KRTAP5-2 CCDC196 IMPA1P1 ANTXRL RP11-848G14.2 RCC1L OOSP1 SNX18P26 RP11-407P15.1 RP11-403P17.5 CTD-2547E10.6 NME2P1 SERGEF TMEM61
RP11-613H2.1 CTD-2313N18.7 RP11-81A22.5 SNX18P2 AC005779.2 RP11-440I14.4 AC005255.5 TMEM265 RP11-69H7.2 AC243587.1 HMGN2P5 AGAP13P PKD1L3 PRSS2 MGAM2 HSD3B1 RP11-141C7.5 EEF1DP2 AC090958.5 TRIM26BP PPP1R2P2 TRDC UGT2B7 ESRRAP2 RP11-55J15.2
RP11-529I21.2 ULK4P2 RP11-346J10.2 NOL12 TM4SF19 RP11-6L6.2 RP11-741G21.1 RP11-474N8.9 RP11-294C11.9 TBC1D14 TRGV3 AC010547.9 GPS2 ALPI AGAP10P RP11-495P10.10 LILRA3 AL365273.1 DEFB109D RP11-192N10.2 RP11-553K23.2 ALPP MIPEPP3 TRGV4 OR4A40P
RP11-574K11.31 RP11-697N18.3 GLUD1P3 OR2C3 HCG22 OR4N2 IFITM4P RP11-844P9.2 TPTE2P3 CALHM6 RP11-104G3.2 RP11-403I13.9 HMGN2P27 FKBP4 RP11-466P24.5 AC092835.2 RP11-106M3.2 ZFP92 RP11-113K21.3 GRAMD4P2 HMGN2P20 FRG2KP RP13-644M16.4 RAB40AL CHST4
RP11-274B21.13 SMURF2P1 GOLGA8M E2F4 RP11-206L10.8 NPM1P23 PPP1R2P6 CD99P1 VXN AC007389.1 TEX12 RP11-506K19.1 RP11-77K12.5 MRPL46 ACMSD RP11-335G20.7 PFN1P4 GRIFIN UBE2Q2P6 RNASE3 DPPA2P4 TEX21P CSPG4P5 RPSAP41 THTPA
ENDOU NBPF5P AC009120.3 C3orf86P TRGV2 RP11-475I24.9 NUPR2 CTD-2666L21.1 ABCB1 LINC00431 KDM8 AC129778.2 PPP2R2D SULT1A3 FTCDNL1 SULT1A4 RP4-803A2.2 RP11-1223D19.1 RP11-27I1.4 KIAA0040 FAM74A3 RP11-402G3.3 ACSM4 SASH3 MOXD2P
CSPG4P3Y CELF6 CSPG4P4Y RP11-536P16.4 SYNJ2BP-COX16 ENPP7P2 ACKR5 RP11-141C7.2 RP11-686G8.1 RP11-303G3.6 NR2E3 SPINK7 ASCL5 FCGR1A CASP8AP2 OR6E1P RP11-119D9.4 KIF28P AC090774.2 CYP4F29P RP11-145E5.5 RAB28P5 GS1-259H13.13 RP11-294C11.11 ZBTB45P1
